Organism: Mus musculus
Source: RegNetwork

Targets (3):
- Atxn7 (ataxin 7)
- Rho (rhodopsin)
- Nr2e3 (nuclear receptor subfamily 2, group E, member 3)

Regulator: Crx (cone-rod homeobox)
